exon-exon junction subcomplex mago-y14
Dictyostelium discoideum, Gene Ontology annotations

Component of the core exon-exon-junction complex (EJC). Fairly conserved in eukaryotes; in Drosophila, consists of the Mago and Y14 (tsunagi) gene products. Important for coupling nuclear and cytoplasmic events in gene expression. Inhibits the ATPase activity of eIF4AIII (Q9VHS8) to ensure a stable association of the EJC core with the mRNA.

Identifier: GO:1990501
Synonyms: exon junction subcomplex MAGOH-Y14; MGN-RBM8A complex
Parent terms: is a exon-exon junction complex; is a ATPase inhibitor complex
Aspect: cellular component
Evidence codes: IBA biological aspect of ancestor

Genes annotated directly (1):
- magoh (mago nashi protein): part of, IBA
